post-translational protein acetylation
Homo sapiens, Gene Ontology annotations

The addition of an acetyl group to one or more amino acids in a protein, occurring after the protein has been completely translated and released from the ribosome.

Identifier: GO:0034421
Synonyms: post-translational protein amino acid acetylation; posttranslational protein amino acid acetylation
Parent terms: is a protein acetylation; is a post-translational protein modification
Aspect: biological process
Evidence codes: IMP mutant phenotype

Genes annotated directly (3):
- ESCO1 (establishment of sister chromatid cohesion N-acetyltransferase 1): involved in, IMP PMID:21111234; IMP PMID:27803161
- ESCO2 (establishment of sister chromatid cohesion N-acetyltransferase 2): involved in, IMP PMID:21111234
- DSCC1 (DNA replication and sister chromatid cohesion 1): involved in, IMP PMID:19907496
